microRNA set: phagolysosome membrane (GO:0061474)
Species: Mus musculus
Database: miEAA, GO Annotations indirect mature

microRNAs (1):
mmu-miR-301b-3p
